Sistrurus tergeminus: curated Gene Ontology annotations
Source: UniProt-GOA
Evidence codes: EXP inferred from experiment

extracellular region (cellular component, GO:0005576)
- P22828 (Disintegrin tergeminin): located in, EXP PMID:2033037
